Organism: Homo sapiens
Source: miEAA, GO Annotations indirect mature

microRNAs (45):
- hsa-let-7d-5p
- hsa-miR-1-3p
- hsa-miR-1207-5p
- hsa-miR-1225-3p
- hsa-miR-124-3p
- hsa-miR-129-5p
- hsa-miR-133a-3p
- hsa-miR-133b
- hsa-miR-181d-3p
- hsa-miR-1909-3p
- hsa-miR-192-5p
- hsa-miR-19a-3p
- hsa-miR-19b-3p
- hsa-miR-2113
- hsa-miR-3179
- hsa-miR-3191-3p
- hsa-miR-329-5p
- hsa-miR-335-5p
- hsa-miR-3943
- hsa-miR-4272
- hsa-miR-4313
- hsa-miR-4464
- hsa-miR-4655-5p
- hsa-miR-4662a-5p
- hsa-miR-4731-3p
- hsa-miR-4748
- hsa-miR-4763-3p
- hsa-miR-4801
- hsa-miR-484
- hsa-miR-486-3p
- hsa-miR-5010-3p
- hsa-miR-507
- hsa-miR-557
- hsa-miR-5589-3p
- hsa-miR-6074
- hsa-miR-6089
- hsa-miR-6511b-5p
- hsa-miR-6721-5p
- hsa-miR-6722-3p
- hsa-miR-6795-3p
- hsa-miR-6803-3p
- hsa-miR-6811-5p
- hsa-miR-6827-5p
- hsa-miR-6864-5p
- hsa-miR-7515

microRNA set: regulation of cation channel activity (GO:2001257)
